# Elevated expression in cerebral cortex (tissue (protein)) (part 3 of 4)

Organism: Homo sapiens
Source: Human Protein Atlas

Genes, continued:
- MAST3: (group enriched, 1130542.1 Intensity)
- MATK: (group enriched, 5042114.7 Intensity)
- MBLAC2: (tissue enriched, 60984951.7 Intensity)
- MBOAT2: (group enriched, 2392055.4 Intensity)
- MBOAT7: (tissue enhanced, 26932854.1 Intensity)
- MBP: (tissue enriched, 2956966427.7 Intensity)
- MCF2L: (tissue enhanced, 162208.0 Intensity)
- MCF2L2: (tissue enriched, 16524.4 Intensity)
- MCTP1: (tissue enriched, 2436562.6 Intensity)
- MDGA1: (tissue enriched, 1402009.1 Intensity)
- MDGA2: (tissue enriched, 7861738.0 Intensity)
- MDN1: (group enriched, 4697496.4 Intensity)
- ME1: (tissue enhanced, 189237466.9 Intensity)
- ME3: (tissue enriched, 53291953.2 Intensity)
- MED14: (tissue enhanced, 678902.9 Intensity)
- MED20: (group enriched, 200456.0 Intensity)
- MEF2C: (group enriched, 70138.1 Intensity)
- MEGF8: (tissue enriched, 1626113.1 Intensity)
- MEGF9: (tissue enriched, 9685483.6 Intensity)
- MEI1: (tissue enriched, 18973.2 Intensity)
- MEIOB: (tissue enriched, 51326.4 Intensity)
- METTL17: (tissue enhanced, 764984.6 Intensity)
- METTL21A (methyltransferase 21A, HSPA lysine): (group enriched, 51390.1 Intensity)
- METTL9 (methyltransferase 9, His-X-His N1(pi)-histidine): (group enriched, 304980.3 Intensity)
- MEX3C: (tissue enriched, 12720283.6 Intensity)
- MFF: (tissue enhanced, 3672582.7 Intensity)
- MFN2: (tissue enhanced, 23519971.1 Intensity)
- MGLL: (tissue enhanced, 15992984.7 Intensity)
- MGMT (O-6-methylguanine-DNA methyltransferase): (tissue enhanced, 69667525.7 Intensity)
- MGRN1: (group enriched, 174846.3 Intensity)
- MICALL2: (tissue enhanced, 8765937.1 Intensity)
- MICU3: (tissue enriched, 2560295.3 Intensity)
- MIGA1: (group enriched, 69381.6 Intensity)
- MIGA2: (group enriched, 115229.4 Intensity)
- MIMS1: (tissue enriched, 4520.3 Intensity)
- MINK1: (tissue enriched, 32226218.0 Intensity)
- MISO1: (tissue enriched, 5160.5 Intensity)
- MKLN1: (group enriched, 686974.7 Intensity)
- MLC1: (tissue enriched, 10606945.5 Intensity)
- MLH1: (tissue enriched, 4035426.0 Intensity)
- MLLT11 (MLLT11 transcription factor 7 cofactor): (group enriched, 1326275.2 Intensity)
- MMACHC: (group enriched, 48669.6 Intensity)
- MMP17: (tissue enriched, 745241.3 Intensity)
- MOAP1: (tissue enhanced, 3189740.9 Intensity)
- MOBP: (tissue enriched, 20445295.4 Intensity)
- MOCS1: (group enriched, 396483.4 Intensity)
- MOG: (tissue enriched, 139930532.8 Intensity)
- MORN4: (tissue enriched, 5932098.2 Intensity)
- MPP2: (tissue enriched, 21368696.8 Intensity)
- MPP3: (tissue enriched, 1416028.0 Intensity)
- MRAS: (tissue enriched, 25992413.1 Intensity)
- MROH1: (tissue enhanced, 7876680.1 Intensity)
- MT-ND1: (group enriched, 3672846.5 Intensity)
- MT-ND4: (tissue enhanced, 7917793.9 Intensity)
- MT-ND5: (group enriched, 1454219.2 Intensity)
- MT3: (tissue enriched, 40456166.8 Intensity)
- MTCL1: (tissue enriched, 1988324.9 Intensity)
- MTCL2: (tissue enriched, 687354.1 Intensity)
- MTCL3: (group enriched, 16466481.0 Intensity)
- MTMR1: (tissue enhanced, 8437893.5 Intensity)
- MTMR10: (tissue enriched, 4833207.7 Intensity)
- MTMR2: (group enriched, 10332699.6 Intensity)
- MTMR7: (tissue enriched, 10003163.3 Intensity)
- MTPAP: (group enriched, 173068.8 Intensity)
- MTSS2: (group enriched, 4174598.7 Intensity)
- MTURN: (tissue enriched, 1910636.0 Intensity)
- MYO10: (tissue enriched, 792643.7 Intensity)
- MYO5A: (tissue enriched, 288431800.3 Intensity)
- MYRF: (tissue enriched, 7041.4 Intensity)
- N4BP2L1: (tissue enriched, 1025748.4 Intensity)
- N4BP3: (group enriched, 456083.4 Intensity)
- NAA20: (group enriched, 6214701.4 Intensity)
- NAA30: (tissue enhanced, 621592.6 Intensity)
- NAA80: (group enriched, 598852.1 Intensity)
- NACAD: (tissue enriched, 18951286.9 Intensity)
- NALCN: (tissue enriched, 4971.7 Intensity)
- NALF1: (tissue enriched, 27731.9 Intensity)
- NAPB: (tissue enriched, 277018567.9 Intensity)
- NAPEPLD: (group enriched, 1121991.7 Intensity)
- NAPG: (tissue enriched, 114158443.6 Intensity)
- NAT14: (tissue enriched, 1027095.9 Intensity)
- NAV3: (tissue enriched, 4166.7 Intensity)
- NBDY: (tissue enriched, 6589.0 Intensity)
- NBEA: (group enriched, 17107858.3 Intensity)
- NCALD: (group enriched, 61298968.9 Intensity)
- NCAM1: (tissue enriched, 1309697881.6 Intensity)
- NCAM2 (neural cell adhesion molecule 2): (tissue enriched, 221262343.6 Intensity)
- NCAN: (tissue enriched, 350140800.8 Intensity)
- NCDN: (tissue enriched, 153616886.7 Intensity)
- NCEH1: (tissue enhanced, 46412587.4 Intensity)
- NCKAP1: (tissue enriched, 167368242.4 Intensity)
- NCKAP5L (NCK associated protein 5 like): (group enriched, 3079231.9 Intensity)
- NCKIPSD (NCK interacting protein with SH3 domain): (group enriched, 18784824.3 Intensity)
- NCOA7: (tissue enhanced, 26766966.2 Intensity)
- NCS1: (tissue enriched, 181475496.2 Intensity)
- NDE1: (tissue enriched, 81016440.4 Intensity)
- NDEL1: (tissue enhanced, 1777415.0 Intensity)
- NDFIP1: (tissue enriched, 94790.5 Intensity)
- NDFIP2: (tissue enriched, 267211.7 Intensity)
- NDN: (tissue enriched, 7090.0 Intensity)
- NDRG3 (NDRG family member 3): (tissue enriched, 23168562.5 Intensity)
- NDRG4: (group enriched, 44242933.8 Intensity)
- NDUFB4: (group enriched, 40035281.1 Intensity)
- NDUFB6: (group enriched, 19288308.4 Intensity)
- NDUFB7 (NADH:ubiquinone oxidoreductase subunit B7): (group enriched, 11790341.8 Intensity)
- NDUFB8: (group enriched, 31535763.5 Intensity)
- NDUFS1: (group enriched, 277055823.2 Intensity)
- NDUFS2: (group enriched, 128481983.4 Intensity)
- NECAB1: (tissue enriched, 22851643.5 Intensity)
- NECAB2: (tissue enriched, 199757652.9 Intensity)
- NECAB3: (group enriched, 2521993.1 Intensity)
- NECAP1: (tissue enriched, 45252824.1 Intensity)
- NECTIN1: (tissue enriched, 99995224.4 Intensity)
- NECTIN3: (group enriched, 1947823.0 Intensity)
- NEFH (neurofilament heavy chain): (tissue enriched, 312625535.5 Intensity)
- NEFL: (tissue enriched, 1945269655.0 Intensity)
- NEFM: (tissue enriched, 2210790682.6 Intensity)
- NEGR1: (tissue enriched, 338774353.9 Intensity)
- NELL2: (tissue enriched, 6007892.5 Intensity)
- NEO1: (tissue enhanced, 77131972.8 Intensity)
- NETO1: (tissue enriched, 4267927.8 Intensity)
- NETO2: (tissue enriched, 450989.7 Intensity)
- NEU3 (neuraminidase 3): (tissue enriched, 1512234.2 Intensity)
- NEURL1: (tissue enriched, 33970.5 Intensity)
- NEURL4: (group enriched, 436357.7 Intensity)
- NF1: (group enriched, 1123667.0 Intensity)
- NFASC: (tissue enriched, 611889618.3 Intensity)
- NFS1 (NFS1 cysteine desulfurase): (group enriched, 54429445.4 Intensity)
- NFX1: (tissue enriched, 2300272.3 Intensity)
- NGB: (tissue enriched, 2007901.6 Intensity)
- NGEF: (tissue enriched, 11438747.9 Intensity)
- NHEJ1: (group enriched, 544642.9 Intensity)
- NICOL1 (NELL2 interacting cell ontogeny regulator 1): (tissue enriched, 934763.8 Intensity)
- NINJ2: (tissue enriched, 1066846.2 Intensity)
- NIPAL3: (tissue enriched, 1300506.3 Intensity)
- NIPSNAP1: (tissue enhanced, 62293495.9 Intensity)
- NIPSNAP3B: (group enriched, 21759940.9 Intensity)
- NKAIN2: (tissue enriched, 10729.8 Intensity)
- NKD2: (tissue enriched, 33227.4 Intensity)
- NKIRAS1: (tissue enhanced, 2315706.9 Intensity)
- NKRF: (group enriched, 2214844.2 Intensity)
- NLGN1: (tissue enriched, 1329163.7 Intensity)
- NLGN2: (tissue enriched, 10173862.6 Intensity)
- NLGN3: (tissue enriched, 3320273.6 Intensity)
- NLGN4X: (tissue enriched, 6434971.7 Intensity)
- NMNAT2: (tissue enriched, 7103.8 Intensity)
- NOL4: (group enriched, 456785.9 Intensity)
- NOPCHAP1: (tissue enriched, 136086.8 Intensity)
- NOS1: (group enriched, 2150933.1 Intensity)
- NOS1AP: (tissue enhanced, 13060706.6 Intensity)
- NOVA1: (tissue enriched, 15884807.2 Intensity)
- NOVA2: (tissue enhanced, 3361990.7 Intensity)
- NPDC1: (tissue enriched, 2526615.2 Intensity)
- NPR2: (group enriched, 24156.1 Intensity)
- NPRL3: (group enriched, 223692.8 Intensity)
- NPTN (neuroplastin): (tissue enriched, 151422759.3 Intensity)
- NPTX1: (tissue enriched, 79157065.9 Intensity)
- NPTX2: (group enriched, 5175431.9 Intensity)
- NPTXR (neuronal pentraxin receptor): (tissue enriched, 40185981.5 Intensity)
- NRAS: (tissue enhanced, 18556397.3 Intensity)
- NRBP2: (tissue enriched, 46720305.5 Intensity)
- NRCAM: (tissue enriched, 529841320.3 Intensity)
- NRGN: (tissue enriched, 411760953.9 Intensity)
- NRIP3: (tissue enriched, 185605.1 Intensity)
- NRN1: (tissue enriched, 11187196.8 Intensity)
- NRSN1: (tissue enriched, 1428207.2 Intensity)
- NRSN2: (tissue enriched, 6465.2 Intensity)
- NRXN1: (tissue enriched, 44079050.4 Intensity)
- NRXN2: (tissue enriched, 10980764.6 Intensity)
- NRXN3: (tissue enriched, 92096982.1 Intensity)
- NSA2: (group enriched, 331686.0 Intensity)
- NSF: (tissue enriched, 1250855965.1 Intensity)
- NSG2: (tissue enriched, 347339.3 Intensity)
- NSMF: (tissue enriched, 5434982.7 Intensity)
- NSUN6 (NOP2/Sun RNA methyltransferase 6): (tissue enhanced, 592819.5 Intensity)
- NT5C1A: (group enriched, 35855976.4 Intensity)
- NT5DC3: (tissue enhanced, 8861095.0 Intensity)
- NTM: (tissue enriched, 81360070.8 Intensity)
- NTNG1: (tissue enriched, 1899717.2 Intensity)
- NTNG2: (tissue enriched, 1454721.4 Intensity)
- NTRK2: (tissue enriched, 9500763.5 Intensity)
- NTRK3: (tissue enriched, 1886525.2 Intensity)
- NTS: (group enriched, 223504.8 Intensity)
- NUAK1: (tissue enriched, 2696012.8 Intensity)
- NUDCD3: (tissue enhanced, 51932437.6 Intensity)
- NUDT10: (tissue enriched, 625888.6 Intensity)
- NUDT11: (tissue enriched, 3009469.9 Intensity)
- NUDT3: (tissue enhanced, 56463999.9 Intensity)
- NUMBL: (tissue enriched, 29870643.6 Intensity)
- NWD2: (tissue enriched, 3634656.1 Intensity)
- NXPH2: (tissue enriched, 5713.9 Intensity)
- NYAP1: (tissue enriched, 581835.8 Intensity)
- NYAP2: (tissue enriched, 1721261.6 Intensity)
- OCRL: (tissue enhanced, 18775425.3 Intensity)
- OGA: (tissue enhanced, 58531713.7 Intensity)
- OGDHL (oxoglutarate dehydrogenase L): (tissue enriched, 58817193.8 Intensity)
- OGFRL1: (group enriched, 3575721.8 Intensity)
- OGT: (tissue enriched, 44017520.6 Intensity)
- OIT3: (group enriched, 470409.0 Intensity)
- OLFM1: (tissue enriched, 38026993.9 Intensity)
- OLFM2: (tissue enriched, 4649738.0 Intensity)
- OLFM3: (tissue enriched, 3048412.7 Intensity)
- OMG: (tissue enriched, 363128135.5 Intensity)
- OPA1: (tissue enhanced, 139543539.0 Intensity)
- OPA3: (tissue enhanced, 30197844.0 Intensity)
- OPALIN (oligodendrocytic myelin paranodal and inner loop protein): (tissue enriched, 39216020.7 Intensity)
- OPCML (opioid binding protein/cell adhesion molecule like): (tissue enriched, 367811788.5 Intensity)
- OPHN1: (group enriched, 2968057.5 Intensity)
- OR6J1: (tissue enriched, 32659.1 Intensity)
- OSBP2: (group enriched, 2362445.8 Intensity)
- OSBPL1A: (tissue enhanced, 22955844.9 Intensity)
- OSBPL6 (oxysterol binding protein like 6): (group enriched, 462551.3 Intensity)
- OSBPL7: (group enriched, 676954.3 Intensity)
- OSCP1 (organic solute carrier partner 1): (group enriched, 1442666.2 Intensity)
- OTUB1: (tissue enhanced, 165928781.3 Intensity)
- OTUD6B: (tissue enhanced, 5677127.2 Intensity)
- OTUD7A: (tissue enriched, 772806.2 Intensity)
- OXCT1: (group enriched, 176914017.7 Intensity)
- OXNAD1 (oxidoreductase NAD binding domain containing 1): (group enriched, 1514291.5 Intensity)
- OXR1: (group enriched, 283054070.8 Intensity)
- P2RX7: (group enriched, 3235743.5 Intensity)
- P2RY1: (tissue enriched, 12902.4 Intensity)
- P2RY12: (tissue enriched, 438670.3 Intensity)
- PABPC1L2A: (tissue enriched, 189039.7 Intensity)
- PABPC1L2B: (tissue enriched, 189039.7 Intensity)
- PACS1: (group enriched, 88468207.1 Intensity)
- PACS2: (tissue enhanced, 1373364.8 Intensity)
- PACSIN1: (group enriched, 199449981.6 Intensity)
- PADI2: (group enriched, 90031694.3 Intensity)
- PAK1: (tissue enriched, 188171570.6 Intensity)
- PAK3 (p21 (RAC1) activated kinase 3): (tissue enriched, 22620691.8 Intensity)
- PAK4: (tissue enriched, 8591237.2 Intensity)
- PAK5: (tissue enriched, 4700401.4 Intensity)
- PAK6: (tissue enriched, 2258531.0 Intensity)
- PALM: (tissue enriched, 525513533.0 Intensity)
- PALS2: (tissue enhanced, 86329049.7 Intensity)
- PAM16: (group enriched, 12195187.2 Intensity)
- PANK1: (tissue enriched, 86942.2 Intensity)
- PANX1: (group enriched, 340818.8 Intensity)
- PARD6A (par-6 family cell polarity regulator alpha): (tissue enriched, 20299.5 Intensity)
- PBXIP1: (group enriched, 46869583.4 Intensity)
- PCBP3: (group enriched, 28860.5 Intensity)
- PCBP4: (tissue enriched, 3686.3 Intensity)
- PCDH1: (tissue enhanced, 70689934.2 Intensity)
- PCDH10: (group enriched, 15463216.9 Intensity)
- PCDH17: (tissue enriched, 700700.7 Intensity)
- PCDH19: (tissue enriched, 2123182.9 Intensity)
- PCDH7: (tissue enhanced, 20205522.2 Intensity)
- PCDH8: (tissue enriched, 4132449.1 Intensity)
- PCDH9: (tissue enriched, 97209390.5 Intensity)
- PCDHA11: (tissue enriched, 22400.4 Intensity)
- PCDHAC2: (tissue enriched, 8368330.2 Intensity)
- PCDHB14 (protocadherin beta 14): (tissue enriched, 922816.2 Intensity)
- PCDHB4: (tissue enriched, 456307.7 Intensity)
- PCDHB8: (tissue enriched, 498313.3 Intensity)
- PCDHGA2: (tissue enriched, 5628.7 Intensity)
- PCDHGA3: (group enriched, 431522.1 Intensity)
- PCDHGA9: (tissue enriched, 931210.4 Intensity)
- PCDHGB1: (tissue enriched, 147327.0 Intensity)
- PCDHGC4: (tissue enriched, 2657.3 Intensity)
- PCDHGC5: (tissue enriched, 3930540.5 Intensity)
- PCLO: (group enriched, 72373165.9 Intensity)
- PCP4: (group enriched, 38427506.9 Intensity)
- PCP4L1: (tissue enhanced, 6964190.1 Intensity)
- PCSK1: (group enriched, 19255708.8 Intensity)
- PCSK1N: (group enriched, 177537255.8 Intensity)
- PCSK2 (proprotein convertase subtilisin/kexin type 2): (group enriched, 11560158.7 Intensity)
- PCYT1B: (tissue enriched, 3594809.6 Intensity)
- PDE10A: (tissue enriched, 6168322.0 Intensity)
- PDE1A: (tissue enriched, 20148224.8 Intensity)
- PDE1B: (tissue enriched, 13242049.0 Intensity)
- PDE2A: (group enriched, 44790944.4 Intensity)
- PDE4B: (tissue enriched, 37236504.6 Intensity)
- PDE8B: (tissue enriched, 2678884.6 Intensity)
- PDHA1: (group enriched, 319749609.8 Intensity)
- PDHX: (group enriched, 56383813.2 Intensity)
- PDPK1: (tissue enhanced, 5768787.8 Intensity)
- PDXK: (tissue enhanced, 141710569.7 Intensity)
- PDXP: (tissue enriched, 130895916.7 Intensity)
- PDZD2: (group enriched, 1689211.2 Intensity)
- PDZD4: (tissue enriched, 2931899.8 Intensity)
- PEA15: (tissue enhanced, 1106900482.6 Intensity)
- PELO: (group enriched, 13603722.9 Intensity)
- PET100: (group enriched, 1220551.9 Intensity)
- PEX12: (tissue enriched, 72005.8 Intensity)
- PEX16: (group enriched, 123669.3 Intensity)
- PEX26: (group enriched, 65205.1 Intensity)
- PEX3: (tissue enhanced, 2328020.8 Intensity)
- PEX5L: (tissue enriched, 11156276.4 Intensity)
- PFKFB3: (tissue enhanced, 578460.2 Intensity)
- PFKM: (group enriched, 270428179.1 Intensity)
- PFKP: (tissue enriched, 280681474.6 Intensity)
- PFN2: (group enriched, 210857129.2 Intensity)
- PGAP1: (group enriched, 284991.2 Intensity)
- PGBD5: (group enriched, 4587758.2 Intensity)
- PGGT1B (protein geranylgeranyltransferase type I subunit beta): (group enriched, 9326010.6 Intensity)
- PGM2L1: (tissue enriched, 113603290.5 Intensity)
- PGS1: (group enriched, 1570816.2 Intensity)
- PHACTR1: (tissue enriched, 47369584.4 Intensity)
- PHACTR3: (tissue enriched, 1742814.2 Intensity)
- PHF24: (tissue enriched, 137295677.7 Intensity)
- PHLDA3: (group enriched, 4299887.9 Intensity)
- PHLPP1: (tissue enriched, 1048239.3 Intensity)
- PHLPP2: (tissue enriched, 486045.0 Intensity)
- PHOSPHO1: (group enriched, 83394.9 Intensity)
- PHYHIP: (group enriched, 31576304.1 Intensity)
- PHYHIPL: (tissue enriched, 87361666.1 Intensity)
- PI4KA: (tissue enriched, 105450248.1 Intensity)
- PIANP: (tissue enriched, 1063942.7 Intensity)
- PICK1 (protein interacting with PRKCA 1): (tissue enhanced, 4713763.1 Intensity)
- PIGX: (tissue enhanced, 432634.4 Intensity)
- PIKFYVE: (group enriched, 5274928.7 Intensity)
- PIN1: (tissue enriched, 203190994.5 Intensity)
- PIP4K2A: (tissue enhanced, 38493549.5 Intensity)
- PIP4K2B: (tissue enhanced, 13779841.9 Intensity)
- PIP4P2: (group enriched, 486818.5 Intensity)
- PIP5K1A: (tissue enhanced, 309561.4 Intensity)
- PIP5K1B: (group enriched, 6647.7 Intensity)
- PIP5K1C: (group enriched, 34089467.2 Intensity)
- PIP5KL1: (tissue enriched, 1290345.1 Intensity)
- PISD: (group enriched, 1956411.2 Intensity)
- PITPNC1: (tissue enhanced, 2141260.0 Intensity)
- PITPNM1: (tissue enhanced, 20399694.5 Intensity)
- PITPNM3: (tissue enhanced, 8175608.2 Intensity)
- PJA1: (group enriched, 13373.3 Intensity)
- PKNOX2 (PBX/knotted 1 homeobox 2): (group enriched, 7638.4 Intensity)
- PLA2G15: (tissue enhanced, 35017375.9 Intensity)
- PLA2G4C: (group enriched, 170229.5 Intensity)
- PLA2G6: (tissue enriched, 1933703.0 Intensity)
- PLAAT3: (group enriched, 3167710.1 Intensity)
- PLCB1: (tissue enriched, 215418980.2 Intensity)
- PLCB2: (tissue enhanced, 18269136.7 Intensity)
- PLCD3: (group enriched, 14262120.2 Intensity)
- PLCH2: (group enriched, 8698251.0 Intensity)
- PLCL1: (tissue enriched, 14612757.7 Intensity)
- PLCL2: (tissue enhanced, 2135890.2 Intensity)
- PLCXD3 (phosphatidylinositol specific phospholipase C X domain containing 3): (group enriched, 9828845.4 Intensity)
- PLEKHA1: (tissue enriched, 11889112.5 Intensity)
- PLEKHB1: (tissue enriched, 16312744.9 Intensity)
- PLEKHG5: (group enriched, 1150132.6 Intensity)
- PLK4: (tissue enriched, 105977.5 Intensity)
- PLLP: (group enriched, 3332473.1 Intensity)
- PLP1: (tissue enriched, 371847455.3 Intensity)
- PLPP3: (group enriched, 3735152.0 Intensity)
- PLPP6: (group enriched, 542345.4 Intensity)
- PLPPR1: (tissue enriched, 92425.8 Intensity)
- PLPPR2: (tissue enriched, 50177.6 Intensity)
- PLPPR3: (tissue enriched, 12681.8 Intensity)
- PLPPR4: (tissue enriched, 28922937.3 Intensity)
- PLXDC1: (group enriched, 1521752.2 Intensity)
- PLXNA1: (tissue enriched, 79731976.7 Intensity)
- PLXNA2: (group enriched, 11264034.4 Intensity)
- PLXNA3: (tissue enriched, 498484.0 Intensity)
- PLXNA4: (tissue enriched, 44010713.8 Intensity)
- PLXNB1: (group enriched, 11233577.1 Intensity)
- PLXNB3: (tissue enriched, 5272235.9 Intensity)
- PMCH: (tissue enriched, 4071129.8 Intensity)
- PMM1: (tissue enhanced, 4324228.2 Intensity)
- PMP2: (tissue enriched, 24757592.1 Intensity)
- PNCK: (tissue enriched, 1207001.6 Intensity)
- PNKD: (tissue enhanced, 1384356.7 Intensity)
- PNMA1: (group enriched, 912306.4 Intensity)
- PNMA2: (tissue enriched, 2377490.2 Intensity)
- PNMA6A: (tissue enriched, 529254.1 Intensity)
- PNMA6F: (tissue enriched, 2214321.9 Intensity)
- PNMA8A: (tissue enriched, 110418.1 Intensity)
- PNMA8B: (group enriched, 5190832.7 Intensity)
- PNOC: (tissue enriched, 6234896.1 Intensity)
- PNPLA7: (group enriched, 193471.3 Intensity)
- PODXL2: (tissue enriched, 2439657.7 Intensity)
- POGZ: (tissue enhanced, 974391.8 Intensity)
- POMGNT2: (tissue enhanced, 2998326.6 Intensity)
- POMK: (tissue enriched, 91334.0 Intensity)
- PORCN: (group enriched, 2151825.9 Intensity)
- PPDPF: (tissue enriched, 272476.9 Intensity)
- PPEF1: (tissue enriched, 198559.1 Intensity)
- PPFIA2: (tissue enriched, 37336129.7 Intensity)
- PPFIA3: (group enriched, 30743828.6 Intensity)
- PPFIA4: (group enriched, 11990820.4 Intensity)
- PPIP5K1: (tissue enhanced, 688302.0 Intensity)
- PPM1E: (tissue enhanced, 5302533.4 Intensity)
- PPM1H: (group enriched, 32225086.2 Intensity)
- PPM1J: (tissue enriched, 929022.9 Intensity)
- PPME1: (tissue enhanced, 35735690.2 Intensity)
- PPP1CC: (tissue enhanced, 8508513.5 Intensity)
- PPP1R16A: (group enriched, 92319.3 Intensity)
- PPP1R16B: (group enriched, 817218.4 Intensity)
- PPP1R1B: (group enriched, 4713382.4 Intensity)
- PPP1R21: (tissue enhanced, 29261187.2 Intensity)
- PPP1R35: (tissue enriched, 234544.8 Intensity)
- PPP1R3F: (tissue enriched, 3957463.9 Intensity)
- PPP1R3G: (tissue enhanced, 1092035.3 Intensity)
- PPP1R9A (protein phosphatase 1 regulatory subunit 9A): (group enriched, 6469862.6 Intensity)
- PPP1R9B: (tissue enhanced, 33933991.5 Intensity)
- PPP2CB: (tissue enhanced, 114375896.2 Intensity)
- PPP2R1A (protein phosphatase 2 scaffold subunit Aalpha): (tissue enhanced, 437427954.2 Intensity)
- PPP2R2B: (tissue enriched, 309209.0 Intensity)
- PPP2R2C: (tissue enriched, 22658464.9 Intensity)
- PPP2R2D: (group enriched, 898422.1 Intensity)
- PPP2R5B: (tissue enhanced, 5216264.1 Intensity)
- PPP2R5C (protein phosphatase 2 regulatory subunit B'gamma): (tissue enhanced, 4655296.9 Intensity)
- PPP2R5D (protein phosphatase 2 regulatory subunit B'delta): (tissue enhanced, 44106830.5 Intensity)
- PPP2R5E: (tissue enhanced, 6978634.6 Intensity)
- PPP3CA: (tissue enriched, 263499608.0 Intensity)
- PPP3CB: (tissue enriched, 151020367.5 Intensity)
- PPP3CC: (tissue enhanced, 4679112.6 Intensity)
- PPP3R1 (protein phosphatase 3 regulatory subunit B, alpha): (tissue enriched, 315247005.5 Intensity)
- PPP4R4: (tissue enriched, 1155546.2 Intensity)
- PPP5C: (tissue enhanced, 51756970.7 Intensity)
- PPP6R2: (tissue enhanced, 24715793.1 Intensity)
- PRAF2: (tissue enriched, 11697621.4 Intensity)
- PRAG1: (group enriched, 2025263.9 Intensity)
- PRELID3A: (tissue enriched, 3541.4 Intensity)
- PREPL: (group enriched, 3995010.2 Intensity)
- PREX2: (group enriched, 857128.2 Intensity)
- PRKACB: (tissue enhanced, 6022077.1 Intensity)
- PRKAR1B: (tissue enriched, 9770455.7 Intensity)
- PRKAR2B: (tissue enhanced, 87740102.9 Intensity)
- PRKCA: (tissue enriched, 61908916.0 Intensity)
- PRKCE: (tissue enriched, 27402785.0 Intensity)
- PRKCG: (tissue enriched, 84534558.6 Intensity)
- PRKG2: (group enriched, 3053125.6 Intensity)
- PRKN: (tissue enriched, 1088946.8 Intensity)
- PRMT8: (tissue enriched, 7687303.7 Intensity)
- PRNP: (group enriched, 73136017.3 Intensity)
- PRODH: (tissue enhanced, 2785810.0 Intensity)
- PRR18: (tissue enriched, 7579.3 Intensity)
- PRR36: (tissue enriched, 22886806.0 Intensity)
- PRR7: (tissue enriched, 2451950.1 Intensity)
- PRRG3: (tissue enriched, 11098.1 Intensity)
- PRRT1: (tissue enriched, 9187258.3 Intensity)
- PRRT2: (tissue enriched, 115268484.1 Intensity)
- PRRT3: (group enriched, 5984879.2 Intensity)
- PRTFDC1: (group enriched, 1942534.3 Intensity)
- PRUNE2: (group enriched, 12782273.9 Intensity)
- PRXL2A: (group enriched, 20300068.1 Intensity)
- PRXL2B: (tissue enhanced, 5547798.9 Intensity)
- PSAT1: (tissue enhanced, 195967753.8 Intensity)
- PSD: (tissue enriched, 6092503.7 Intensity)
- PSD2 (pleckstrin and Sec7 domain containing 2): (tissue enriched, 2686088.4 Intensity)
- PSD3 (pleckstrin and Sec7 domain containing 3): (group enriched, 76263747.0 Intensity)
- PSMG1: (tissue enhanced, 24017251.7 Intensity)
- PSRC1 (proline and serine rich coiled-coil 1): (group enriched, 4170156.2 Intensity)
- PTGDS: (tissue enhanced, 206655559.2 Intensity)
- PTK2B: (group enriched, 26056389.7 Intensity)
- PTP4A1: (group enriched, 82405.6 Intensity)
- PTP4A3: (group enriched, 78825.2 Intensity)
- PTPDC1: (tissue enriched, 278754.2 Intensity)
- PTPMT1: (tissue enhanced, 850003.8 Intensity)
- PTPN11: (tissue enhanced, 126629635.6 Intensity)
- PTPN23: (tissue enhanced, 33883642.5 Intensity)
- PTPN5: (tissue enriched, 6368780.2 Intensity)
- PTPRA: (tissue enriched, 16270916.0 Intensity)
- PTPRD: (group enriched, 24614897.2 Intensity)
- PTPRE: (group enriched, 4463718.9 Intensity)
- PTPRF (protein tyrosine phosphatase receptor type F): (tissue enhanced, 40676562.9 Intensity)
- PTPRN: (tissue enriched, 25153634.5 Intensity)
- PTPRN2: (tissue enhanced, 11801667.6 Intensity)
- PTPRR: (tissue enriched, 620649.6 Intensity)
- PTPRT: (tissue enriched, 10266.9 Intensity)
- PTPRZ1: (tissue enhanced, 69281353.8 Intensity)
- PURG: (tissue enriched, 9431330.8 Intensity)
- PUS10: (tissue enriched, 1333525.0 Intensity)
- PVALB: (group enriched, 35824414.2 Intensity)
- PYGO2: (tissue enriched, 5256553.4 Intensity)
- QDPR: (tissue enhanced, 317253421.9 Intensity)
- QRSL1: (group enriched, 716420.7 Intensity)
- QTMAN: (tissue enriched, 10938.8 Intensity)
- R3HDM2: (group enriched, 731441.1 Intensity)
- RAB11A: (group enriched, 539111.7 Intensity)
- RAB11FIP2: (tissue enriched, 3628677.1 Intensity)
- RAB11FIP4: (group enriched, 90965.6 Intensity)
- RAB26: (tissue enriched, 17452.8 Intensity)
- RAB33A: (tissue enriched, 2342889.6 Intensity)
- RAB37: (group enriched, 684533.4 Intensity)
- RAB39B (RAB39B, member RAS oncogene family): (group enriched, 2778451.8 Intensity)
- RAB3A: (tissue enriched, 207062218.3 Intensity)
- RAB3B: (tissue enriched, 1646626.5 Intensity)
- RAB3C: (tissue enriched, 49436858.7 Intensity)
- RAB3GAP2: (tissue enhanced, 24079130.5 Intensity)
- RAB3IP (RAB3A interacting protein): (group enriched, 809029.5 Intensity)
- RAB40B: (tissue enriched, 41957.0 Intensity)
- RAB40C: (tissue enriched, 31470.1 Intensity)
- RAB4B: (tissue enriched, 18941860.0 Intensity)
- RAB5A: (tissue enhanced, 64937964.7 Intensity)
- RAB6B: (tissue enriched, 53478120.6 Intensity)
- RAB9B: (group enriched, 3402600.8 Intensity)
- RABGAP1: (tissue enhanced, 13419460.7 Intensity)
- RABGGTA: (tissue enhanced, 33558674.2 Intensity)
- RAC1: (tissue enriched, 186660349.9 Intensity)
- RAC3: (tissue enriched, 4673010.1 Intensity)
- RAD17: (group enriched, 610426.7 Intensity)
- RALA: (tissue enhanced, 214910661.7 Intensity)
- RALGAPA1 (Ral GTPase activating protein catalytic subunit alpha 1): (tissue enhanced, 23691473.0 Intensity)
- RALYL: (tissue enriched, 657082.8 Intensity)
- RANBP9: (tissue enriched, 13624630.7 Intensity)
- RAP1GAP: (tissue enhanced, 15941995.8 Intensity)
- RAP1GAP2: (group enriched, 21681337.1 Intensity)
- RAP1GDS1: (tissue enriched, 202567179.0 Intensity)
- RAP2A: (tissue enriched, 46892179.9 Intensity)
- RAP2B: (group enriched, 25005470.3 Intensity)
- RAPGEF2 (Rap guanine nucleotide exchange factor 2): (tissue enriched, 20055095.0 Intensity)
- RAPGEF4: (tissue enriched, 2982763.1 Intensity)
- RAPGEF5: (group enriched, 101633.3 Intensity)
- RAPGEFL1: (tissue enriched, 83581.1 Intensity)
- RASA4 (RAS p21 protein activator 4): (group enriched, 19154491.5 Intensity)
- RASAL1: (tissue enhanced, 42031579.6 Intensity)
- RASGEF1A: (tissue enriched, 103669.4 Intensity)
- RASGRF1: (group enriched, 9082442.6 Intensity)
- RASGRF2: (tissue enriched, 16584182.3 Intensity)
- RASGRP1: (group enriched, 131245.5 Intensity)
- RB1CC1: (group enriched, 2137912.3 Intensity)
- RBFOX1: (tissue enriched, 354680.2 Intensity)
- RBFOX3: (tissue enriched, 1131870.3 Intensity)
- RBMXL3: (tissue enriched, 119010.7 Intensity)
- RC3H1: (group enriched, 125752.2 Intensity)
- RCAN1: (group enriched, 744468.6 Intensity)
- RCAN2: (tissue enriched, 2286825.4 Intensity)
- RCBTB1: (tissue enriched, 111808.5 Intensity)
- RCN2: (tissue enhanced, 23309124.6 Intensity)
- REEP1: (group enriched, 2676232.9 Intensity)
- REEP2: (tissue enriched, 3440929.7 Intensity)
- RELCH: (group enriched, 37697251.9 Intensity)
- RELL2: (tissue enriched, 3254718.5 Intensity)
- RELN: (group enriched, 309925.5 Intensity)
- REPS2: (tissue enhanced, 18570961.9 Intensity)
- RERE: (tissue enriched, 8796730.0 Intensity)
- RETREG1: (tissue enriched, 3806.6 Intensity)
- RETREG2: (tissue enhanced, 2789688.3 Intensity)
- RFTN2: (group enriched, 1045601.9 Intensity)
- RGMA: (group enriched, 966388.9 Intensity)
- RGMB: (group enriched, 185649.4 Intensity)
- RGS12: (tissue enriched, 11156948.6 Intensity)
- RGS14: (group enriched, 1586379.2 Intensity)
- RGS17: (tissue enriched, 6545865.8 Intensity)
- RGS20 (regulator of G protein signaling 20): (tissue enriched, 14085619.0 Intensity)
- RGS4: (tissue enriched, 47658.4 Intensity)
- RGS6: (group enriched, 8286522.1 Intensity)
- RGS7: (tissue enriched, 48789405.5 Intensity)
- RGS7BP: (tissue enriched, 23571856.5 Intensity)
- RHBDD2: (tissue enriched, 1152998.7 Intensity)
- RHBDL3: (tissue enriched, 4518.6 Intensity)
- RHEB: (tissue enhanced, 26159840.6 Intensity)
- RHOB: (tissue enriched, 47419706.4 Intensity)
- RHOBTB3: (group enriched, 279663.3 Intensity)
- RHOF (ras homolog family member F, filopodia associated): (group enriched, 1323380.4 Intensity)
- RHOQ (ras homolog family member Q): (group enriched, 113485.5 Intensity)
- RHOT1: (tissue enriched, 18010810.8 Intensity)
- RIC8B: (tissue enriched, 4118.8 Intensity)
- RILPL2: (tissue enriched, 6833506.6 Intensity)
- RIMBP2: (tissue enriched, 14754582.1 Intensity)
- RIMKLA: (tissue enriched, 2387.3 Intensity)
- RIMS1: (tissue enriched, 35446833.2 Intensity)
- RIMS2: (tissue enriched, 6136220.8 Intensity)
- RIMS3: (tissue enriched, 5191780.8 Intensity)
- RIMS4: (tissue enriched, 592319.6 Intensity)
- RIN1 (Ras and Rab interactor 1): (tissue enhanced, 9159930.2 Intensity)
- RIOX1: (tissue enhanced, 3870069.4 Intensity)
- RIT2: (tissue enriched, 347459.3 Intensity)
- RLBP1: (tissue enriched, 404300.5 Intensity)
- RMDN3: (tissue enhanced, 15092492.8 Intensity)
- RMND1: (tissue enhanced, 2331290.4 Intensity)
- RND2 (Rho family GTPase 2): (tissue enriched, 78702.1 Intensity)
- RNF112: (tissue enriched, 8380.9 Intensity)
- RNF130: (group enriched, 6079.0 Intensity)
- RNF141: (group enriched, 2172609.7 Intensity)
- RNF150: (tissue enriched, 199952.9 Intensity)
- RNF157: (tissue enriched, 6758.1 Intensity)
- RNF2: (tissue enhanced, 3065243.5 Intensity)
- RNF25: (group enriched, 781210.5 Intensity)
- RNF41: (tissue enriched, 27134.6 Intensity)
- ROBO1: (group enriched, 4533483.7 Intensity)
- ROBO2: (group enriched, 5828498.5 Intensity)
- ROCK2: (tissue enriched, 133694515.8 Intensity)
- ROGDI: (group enriched, 12781095.3 Intensity)
- RPH3A: (tissue enriched, 197449692.6 Intensity)
- RPL39L (ribosomal protein L39 like): (group enriched, 32007.6 Intensity)
- RPP38: (group enriched, 76894.9 Intensity)
- RPS6KA2: (group enriched, 5444719.9 Intensity)
- RTBDN: (tissue enriched, 340336.4 Intensity)
- RTL6: (tissue enriched, 104501.3 Intensity)
- RTL8A (retrotransposon Gag like 8A): (tissue enriched, 171739.0 Intensity)
- RTL8C: (tissue enhanced, 5753606.9 Intensity)
- RTN1: (tissue enriched, 265396718.6 Intensity)
- RTN3: (tissue enriched, 117606473.9 Intensity)
- RTN4R: (tissue enriched, 8066850.6 Intensity)
- RTN4RL1: (tissue enriched, 12695897.1 Intensity)
- RTN4RL2: (tissue enriched, 12392003.4 Intensity)
- RTP1: (tissue enriched, 5526438.7 Intensity)
- RUFY3: (tissue enriched, 154774824.7 Intensity)
- RUNDC3A: (tissue enhanced, 2405737.7 Intensity)
- RUNDC3B: (tissue enriched, 31817.3 Intensity)
- RUSC1: (tissue enriched, 1015334.7 Intensity)
- RUSC2: (tissue enriched, 110859.2 Intensity)
- RWDD2A: (tissue enriched, 2287371.3 Intensity)
- RYR2: (group enriched, 35592204.2 Intensity)
- S100B (S100 calcium binding protein B): (group enriched, 317642590.1 Intensity)
- S1PR1: (group enriched, 954881.3 Intensity)
- S1PR5: (tissue enriched, 12912.6 Intensity)
- SACS: (group enriched, 5310488.3 Intensity)
- SAMD10: (tissue enriched, 2417.6 Intensity)
- SAMD12: (tissue enriched, 2036109.6 Intensity)
